Organism: Danio rerio
Source: Gene Ontology annotations
Aspect: biological process
Evidence codes: IBA biological aspect of ancestor

Genes annotated directly (1):
- dock8 (dedicator of cytokinesis 8): involved in, IBA

GO term: positive regulation of establishment of T cell polarity
Any process that activates or increases the frequency, rate or extent of establishment of T cell polarity.
Identifier: GO:1903905
Synonyms: positive regulation of establishment of T lymphocyte polarity; positive regulation of establishment of T-cell polarity; positive regulation of establishment of T-lymphocyte polarity; positive regulation of T cell polarization; positive regulation of T lymphocyte polarization; positive regulation of T-cell polarization
Parent terms: is a positive regulation of T cell activation; is a regulation of establishment of T cell polarity
Regulates: positively regulates establishment of T cell polarity
